Disease: neonatal jaundice
Species: Homo sapiens
Database: Alliance of Genome Resources disease annotations
Description: A pigmentation disease characterized by a high level of bilirubin in the blood, causing a yellowing of the skin and other tissues of a newborn infant.
Identifier: DOID:2383
Synonyms: icterus gravis neonatorum; neonatal icterus; physiological neonatal jaundice; severe jaundice in neonate; severe jaundice in newborn
Parent terms: is a pigmentation disease; is a Neonatal Hyperbilirubinemia
Child terms with annotated genes: Dubin-Johnson syndrome (4)
Evidence codes: IAGP association of genotype and phenotype

Associated genes (1):
- G6PD (glucose-6-phosphate dehydrogenase): implicated, IAGP PMID:24460025

Further genes annotated to more specific terms (4):
ABCC3, RDX, SLCO1A2, ABCC2
